Organism: Mus musculus
Source: Mouse Genome Informatics, Mammalian Phenotype annotations of single-gene genotypes
Further genes annotated only to more specific terms: 331

Genes whose perturbation gives this phenotype (59):
- Ackr3 (atypical chemokine receptor 3): Ackr3<tm1Litt>/Ackr3<tm1Litt>
- Adgrg6 (adhesion G protein-coupled receptor G6): Adgrg6<em2Jlp>/Adgrg6<em2Jlp> PMID:34767447
- Baiap2 (brain-specific angiogenesis inhibitor 1-associated protein 2): Baiap2<Gt(XG757)Byg>/Baiap2<Gt(XG757)Byg> PMID:28067313
- Bmpr2 (bone morphogenetic protein receptor type 2): Bmpr2<tm1Kml>/Bmpr2<tm1Kml> PMID:12441304
- Casz1 (castor zinc finger 1): Casz1<Gt(CJ0565)Wtsi>/Casz1<Gt(CJ0565)Wtsi> PMID:25190801
- Ccn1 (cellular communication network factor 1): Ccn1<tm1Lfl>/Ccn1<tm1Lfl> PMID:17023674; Ccn1<tm1Lfl>/Ccn1<+> PMID:17023674
- Ccn3 (cellular communication network factor 3): Ccn3<tm1Cabo>/Ccn3<+> PMID:18289368; Ccn3<tm1Cabo>/Ccn3<tm1Cabo> PMID:18289368
- Cited2 (Cbp/p300-interacting transactivator, with Glu/Asp-rich carboxy-terminal domain, 2): Cited2<tm1Bha>/Cited2<+> PMID:18440989
- Cxcr4 (C-X-C motif chemokine receptor 4): Cxcr4<tm1Yzo>/Cxcr4<tm1Yzo> PMID:9634238
- Des (desmin): Des<tm1Ltho>/Des<tm1Ltho> PMID:9281443
- Dhrs3 (dehydrogenase/reductase 3): Dhrs3<tm1Lex>/Dhrs3<tm1Lex> PMID:24005908
- Dnmt3b (DNA methyltransferase 3B): Dnmt3b<tm1Enl>/Dnmt3b<tm1Enl> PMID:16501171
- Egln1 (egl-9 family hypoxia-inducible factor 1): Egln1<tm1Fong>/Egln1<tm1Fong> PMID:16966370
- Epo (erythropoietin): Epo<tm1Jae>/Epo<tm1Jae> PMID:10409505
- Epor (erythropoietin receptor): Epor<tm1Jae>/Epor<tm1Jae> PMID:10409505
- Fgf15 (fibroblast growth factor 15): Fgf15<tm1Sms>/Fgf15<tm1Sms> PMID:15789410
- Fkbp1b (FK506 binding protein 1b): Fkbp1b<tm1Syf>/Fkbp1b<tm1Syf> PMID:11907581
- Gata4 (GATA binding protein 4): Gata4<tm1Wtp>/Gata4<tm1Wtp> PMID:15464586
- Gja1 (gap junction protein, alpha 1): Gja1<W45X>/Gja1<W45X> PMID:15548583
- Grk2 (G protein-coupled receptor kinase 2): Grk2<tm1Mca>/Grk2<tm1Mca> PMID:8917529
- Gys1 (glycogen synthase 1, muscle): Gys1<Gt(OST33395)Lex>/Gys1<Gt(OST33395)Lex> PMID:15282316
- Hand1 (heart and neural crest derivatives expressed 1): Hand1<tm2.1(Hand1)Abfi>/Hand1<tm2.1(Hand1)Abfi> PMID:20737509
- Hand2 (heart and neural crest derivatives expressed 2): Hand2<tm2Eno>/Hand2<tm2Eno> PMID:19211672
- Hat1 (histone aminotransferase 1): Hat1<tm1.1Mrpa>/Hat1<+> PMID:31290578
- Hexim1 (hexamethylene bis-acetamide inducible 1): Hexim1<Gt(XB322)Byg>/Hexim1<Gt(XB322)Byg> PMID:18079413
- Ift140 (intraflagellar transport 140): Ift140<cauli>/Ift140<cauli> PMID:24009529
- Igf2r (insulin-like growth factor 2 receptor): Igf2r<tm1Stw>/Igf2r<+> PMID:8001817
- Il6 (interleukin 6): Il6<tm1Kopf>/Il6<tm1Kopf> PMID:19234091
- Jarid2 (jumonji and AT-rich interaction domain containing 2): Jarid2<Gt(ROSA)1Gel>/Jarid2<Gt(ROSA)1Gel> PMID:10807864
- Klf3 (Kruppel-like transcription factor 3 (basic)): Klf3<m1Cmhd>/Klf3<m1Cmhd> PMID:23874215
- Loxl2 (lysyl oxidase-like 2): Loxl2<tm1.2Acan>/Loxl2<tm1.2Acan> PMID:25759215
- Ltbp4 (latent transforming growth factor beta binding protein 4): Ltbp4<Gt(U3Cre)1Vmel>/Ltbp4<Gt(U3Cre)1Vmel> PMID:25713297; Ltbp4<Gt(E301B04)Wrst>/Ltbp4<Gt(E301B04)Wrst> PMID:25713297
- Ly6e (lymphocyte antigen 6 family member E): Ly6e<tm1Zmt>/Ly6e<tm1Zmt> PMID:11784869
- Mirc1: Mirc1<tm1.2Tyj>/Mirc1<tm1.2Tyj> PMID:18329372; Mirc1<tm1.3Tyj>/Mirc1<tm1.3Tyj> PMID:18329372
- Naca (nascent polypeptide-associated complex alpha polypeptide): Naca<tm1Dsr>/Naca<tm1Dsr> PMID:21071677
- Nfatc1 (nuclear factor of activated T cells, cytoplasmic, calcineurin dependent 1): Nfatc1<tm1Mak>/Nfatc1<tm1Mak> PMID:9515963
- Nipbl (NIPBL cohesin loading factor): Nipbl<Gt(RRS564)Byg>/Nipbl<+> PMID:27606604
- Nodal (nodal growth differentiation factor): Nodal<TgR(MPSVNeo)413.dRob>/Nodal<tm6Rob> PMID:15454269
- Nos3 (nitric oxide synthase 3, endothelial cell): Nos3<tm1Unc>/Nos3<tm1Unc> PMID:15350840
- Osr1 (odd-skipped related transcription factor 1): Osr1<tm1Jian>/Osr1<tm1Jian> PMID:16223478
- Pax3 (paired box 3): Pax3<tm1(FOXO1A)Gcg>/Pax3<+> PMID:12242297
- Pbrm1 (polybromo 1): Pbrm1<tm1Rtj>/Pbrm1<tm1Rtj> PMID:15601824
- Pdpn (podoplanin): Pdpn<tm1Acgg>/Pdpn<tm1Acgg> PMID:18265012
- Pip5k1c (phosphatidylinositol-4-phosphate 5-kinase, type 1 gamma): Pip5k1c<Gt(XD096)Byg>/Pip5k1c<Gt(XD096)Byg> PMID:17609388
- Pitx2 (paired-like homeodomain transcription factor 2): Pitx2<tm1Sac>/Pitx2<tm1Sac> PMID:10498698; Pitx2<tm2Sac>/Pitx2<tm2Sac> PMID:10498698
- Ppp1r13l (protein phosphatase 1, regulatory subunit 13 like): Ppp1r13l<woe2>/Ppp1r13l<woe2> PMID:22928477
- Ppp2r5c (protein phosphatase 2, regulatory subunit B', gamma): Ppp2r5c<Gt(XP0444)Wtsi>/Ppp2r5c<Gt(XP0444)Wtsi> PMID:24425002
- Ptpn11 (protein tyrosine phosphatase, non-receptor type 11): Ptpn11<tm4.2Bgn>/Ptpn11<+> PMID:32584792
- Rxra (retinoid X receptor alpha): Rxra<tm1Rev>/Rxra<+> PMID:8823298
- Scube3 (signal peptide, CUB domain, EGF-like 3): Scube3<m1Mhda>/Scube3<m1Mhda> PMID:27815347
- Smarcd3 (SWI/SNF related BAF chromatin remodeling complex subunit D3): Smarcd3<tm1.2Bbr>/Smarcd3<tm1.2Bbr> PMID:29183906
- Sox4 (SRY (sex determining region Y)-box 4): Sox4<tm1.1Vlf>/Sox4<tm1.1Vlf> PMID:18064674
- Ssr1 (signal sequence receptor, alpha): Ssr1<Gt(ble-lacZl)16Brr>/Ssr1<Gt(ble-lacZl)16Brr> PMID:17015483
- Tab1 (TGF-beta activated kinase 1/MAP3K7 binding protein 1): Tab1<tm1Geny>/Tab1<tm1Geny> PMID:12464436; Tab1<tm1.1Mis>/Tab1<tm1.1Mis> PMID:18693278
- Tbx1 (T-box 1): Tbx1<tm2.2Bem>/Tbx1<tm2.2Bem> PMID:16452092; Tbx1<tm1(Fgf8)Vite>/Tbx1<tm1(Fgf8)Vite> PMID:16696966; Tbx1<tm1Bld>/Tbx1<tm1(Fgf8)Vite> PMID:16696966
- Thbs1 (thrombospondin 1): Thbs1<tm1Hyn>/Thbs1<tm1Hyn> PMID:9657149
- Vcam1 (vascular cell adhesion molecule 1): Vcam1<tm1Roml>/Vcam1<tm1Roml> PMID:7539357
- Vcan (versican): Vcan<tm2Hwat>/Vcan<tm2Hwat> PMID:22692047
- Vegfa (vascular endothelial growth factor A): Vegfa<tm1.1Nagy>/Vegfa<tm1.1Nagy> PMID:10952892

Phenotype: abnormal interventricular septum morphology
any structural anomaly of the wall between the two lower chambers of the heart; the ventricular septum consists of a very small membranous portion just beneath the aortic valve, and a large thick muscular portion consisting of three sections including the inlet septum, the trabecular septum, and the outlet septum
Identifier: MP:0000281
Synonyms: abnormal ventricular septum morphology
Parent terms: is a abnormal heart ventricle morphology; is a abnormal heart septum morphology
Child terms with annotated genes: abnormal interventricular septum membranous part morphology (107); ventricular septal defect (311); common ventricle (14); abnormal interventricular septum muscular part morphology (96); abnormal interventricular septum thickness (53)
